Gene list: arsenite
Species: Homo sapiens
Database: Harmonizome dataset GeneRIF Biological Term Annotations
Set type: biological term
Association: gene-biological term associations from literature-supported statements describing functions of genes
Measurement: association by literature curation

Genes (52):
HMOX1, CDC25A, TP53, GGT2P, AQP9, FOS, SRF, CFLAR, EGR1, STAT3, NFKB1, CCND1, CDC25C, CXCL8, PARP1, CTSB, PCSK6, AGTR1, CTSL, ELK1, HNF4A, ZFAND2A, JAK2, TNFSF10, HNF1A,
MIRLET7C, SRRT, SERPINE1, EPAS1, DAPK1, MIR21, NOTCH1, MAPK13, PTGS2, ATM, LRRK2, JUN, RB1CC1, XPC, FASLG, TNFRSF10B, BCL6, TNFRSF10A, PLAT, VEGFA, CHEK2, MAPK14, AS3MT, AKT1, CCNB1,
NFKBIE, THBD
